# carbohydrate catabolic process

Organism: Candida tropicalis MYA-3404
Source: Gene Ontology annotations
Aspect: biological process
Evidence codes: IEA electronic annotation

The chemical reactions and pathways resulting in the breakdown of carbohydrates, any of a group of organic compounds based of the general formula Cx(H2O)y.

Genes annotated directly (3):
- CTRG_01442 (uncharacterized protein): acts upstream of or within, IEA
- DCW1 (putative mannan endo-1,6-alpha-mannosidase): acts upstream of or within, IEA
- DFG5 (putative mannan endo-1,6-alpha-mannosidase): acts upstream of or within, IEA

Further genes annotated to more specific terms (30):
- ARD (Ardp)
- ATC1 (alpha,alpha-trehalase)
- CDC19 (pyruvate kinase)
- CTRG_04184 (enolase 1)
- CTRG_06023 (ESCRT-II subunit protein)
- ENO1 (phosphopyruvate hydratase)
- FBA1 (fructose-bisphosphate aldolase)
- GAL1 (galactokinase)
- GAL10 (bifunctional UDP-glucose 4-epimerase/aldose 1-epimerase)
- GAL7 (UDP-glucose:hexose-1-phosphate uridylyltransferase)
- GDB1 (bifunctional 4-alpha-glucanotransferase/amylo-alpha-1,6-glucosidase)
- GLK1 (glucokinase)
- GPH1 (glycogen phosphorylase)
- GPM1 (phosphoglycerate mutase)
- GPM2 (Gpm2p)
- MAL2 (oligo-1,6-glucosidase IMA1)
- NTH1 (alpha,alpha-trehalase NTH1)
- PDA1 (pyruvate dehydrogenase (acetyl-transferring) subunit E1 alpha)
- PFK1 (6-phosphofructokinase subunit alpha)
- PFK2 (6-phosphofructokinase subunit beta)
- PGA56 (Pga56p)
- PGI1 (glucose-6-phosphate isomerase)
- PGK1 (phosphoglycerate kinase)
- RBK1 (putative ribokinase)
- RTG1 (Rtg1p)
- RTG3 (Rtg3p)
- SNF1 (AMP-activated serine/threonine-protein kinase catalytic subunit)
- SOU1 (Sou1p)
- SUC1 (transcription factor)
- ZCF13 (Zcf13p)

Identifier: GO:0016052
Synonyms: carbohydrate breakdown; carbohydrate catabolism; carbohydrate degradation; catabolic carbohydrate metabolic process; catabolic carbohydrate metabolism
Parent terms: is a carbohydrate metabolic process; is a catabolic process
Child terms with annotated genes: polysaccharide catabolic process (2); glycolytic process (12); oligosaccharide catabolic process (5); alditol catabolic process (1); monosaccharide catabolic process (11)
